microRNA set: NONHSAG000442
Species: Homo sapiens
Database: miEAA, NPInter precursor

microRNAs (1):
hsa-mir-30c-1
